ventricular cardiac myofibril assembly
Macaca mulatta, Gene Ontology annotations

The process whose specific outcome is the progression of the ventricular cardiac myofibril over time, from its formation to the mature structure. A cardiac myofibril is a myofibril specific to cardiac muscle cells.

Identifier: GO:0055005
Synonyms: ventricular heart myofibril development
Parent terms: is a cardiac myofibril assembly; part of ventricular cardiac muscle cell development
Aspect: biological process
Evidence codes: IEA electronic annotation

Genes annotated directly (1):
- PROX1 (prospero homeobox 1): involved in, IEA
